# decreased dentate gyrus size

Organism: Mus musculus
Source: Mouse Genome Informatics, Mammalian Phenotype annotations of single-gene genotypes

reduced size of one of two interlocking gyri of the hippocampus formation that contains granule cells, which project to the pyramidal cells and interneurons of the CA3 region of the ammon gyrus

Genes whose perturbation gives this phenotype (8):
- Adcy3 (adenylate cyclase 3): Adcy3<tm1Drs>/Adcy3<tm1Drs> PMID:26868444
- Arid1b (AT-rich interaction domain 1B): Arid1b<em1Hzhu>/Arid1b<+> PMID:28695822
- Cul3 (cullin 3): Cul3<em1Limi>/Cul3<+> PMID:33727673
- Dgcr8 (DGCR8, microprocessor complex subunit): Dgcr8<Gt(XG058)Byg>/Dgcr8<+> PMID:24101523
- Kdm4b (lysine (K)-specific demethylase 4B): Kdm4b<tm1a(EUCOMM)Wtsi>/Kdm4b<+> PMID:33232677
- Pianp (PILR alpha associated neural protein): Pianp<tm1d(KOMP)Wtsi>/Pianp<tm1d(KOMP)Wtsi> PMID:31511635
- Ube3b (ubiquitin protein ligase E3B): Ube3b<Gt(RRJ142)Byg>/Ube3b<Gt(RRJ142)Byg> PMID:23200864
- Zbtb20 (zinc finger and BTB domain containing 20): Zbtb20<tm1Stoy>/Zbtb20<tm1Stoy> PMID:22689450

Identifier: MP:0012460
Synonyms: reduced dentate gyrus; reduced dentate gyrus size
Parent terms: is a abnormal dentate gyrus morphology
